GLMP (glycosylated lysosomal membrane protein)
Homo sapiens, ChEA3 tissue library, endocrine glands

Content: genes co-expressed with the factor in samples of this tissue

Co-expressed genes (300):
AP5Z1, ATP6V1C1, POU5F1P4, RP11-456P18.2, MICU1, PRDX3P3, RPL12P24, OR2L13, TEX10, OGFOD1P1, TCF24, NPM1P26, CHM, ZFYVE26, RP11-365D23.2, APOBEC4, KLRC3, UBR5, TRHR, DCDC2C, UAP1L1, ST13P21, IMMP1LP3, PLD6, MAP3K19,
RP11-18B3.3, SLC23A1, ATP6V0D1, RB1CC1, RP11-417N10.3, CHRM4, WASHC2A, SNX8, WASHC2C, AFF4, RP1-186E20.1, POU4F3, REC114, RP11-430G17.1, OR2L2, POU1F1, WASHC5, PEA15, RP11-45M22.4, LATS2, CLK3P2, CALHM4, WDR26, HNRNPC, HMGB1P7,
IQCJ, PPRC1, AC007279.2, OR10V2P, KISS1, C8orf88, AC006355.3, AC079112.1, DLX2, TAF2, RP1-232L22__A.1, RP11-205A8.3, HRH1, LZTFL1, RP11-392O18.2, OSTM1, RP11-361M10.3, AP004290.1, MCOLN1, NUTM2E, POU2F1, KYAT1, CCDC169-SOHLH2, SAMD8, TAS2R10,
SNAPC1, FREY1, RP11-1281K21.1, RC3H2, PSMA2P1, FOXD4L6, HEXB, LHX4, DIAPH3, SLC43A1, AC004945.1, RP11-248C1.4, VPS41, SLC25A44, RP11-640N20.6, TSC1, ATF4, ELK1, ZNF322P1, SLC3A2, ATP6V1H, NOC3L, TNKS2, CTSA, TAS2R9,
GHC-602D8.2, GLA, ZNF207, LAMP1, BTF3P6, RP1-102G20.2, PIP5K1A, ADAM11, TNFRSF10D, PDC, RAB5CP2, RP11-1006G14.5, RRP8, KRT8P29, CBARP, GBA1, ATG14, FBXO28, CIAO2AP2, ATP6V0E1, SLC12A6, LGALS8, COMMD9, ATP6V1B2, LY96,
GOLT1A, TRPM7, OVGP1, CLCA3P, TAF5, RP3-521E19.3, TEX13D, SLC25A6P5, CLDN24, RLF, RP11-463D19.2, ARF4, RIMOC1, UTP20, HSPE1P22, NPTN, MXD1, SIGLEC18P, UBR4, GEM, GTF2H1, KHDC4, CTD-2410N18.5, RP11-46A10.8, FAM53C,
FLCN, RP11-224O19.4, NEMP1, TAS2R7, SEPTIN14P12, RPL7AP65, RIOK3, MRPS31P2, ADNP2, GALR2, FOXD3, AC007919.18, KDM5B, CICP16, MAP1LC3B, NFKBIB, CREB5, AMDHD2, AP000350.6, ARL5B, CEP162, RGPD1, NEU1, KIDINS220, RP11-737O24.3,
RP11-14I17.1, RP11-393I2.2, ZNF79, AC006539.3, ARL8B, MAP7D2, AMH, QSOX2, RP11-144O23.8, MARK2P17, ZBTB40, AP001331.1, ZNF317, MTCO1P4, RP11-435I10.4, TMEM74, M6PR, TET3, DDX6, RNF114, WDR49, CCDC17, RNF185, TRIM60P19, PPP1R15A,
XRN1, AKAP8P1, ASH1L, CD160, POU5F1P3, SEBOX, SAP18P3, KPNA4, RPSAP35, PPP1R2P6, RP11-767N6.2, RASAL2, TP53INP1, SRP72P2, PUM1, CYP2T3P, TMBIM6, SACK1G, CBX3P5, TATDN1P1, DIP2B, CTNS, RP11-564C24.1, UHMK1, ABL2,
SNX16, RP3-522J7.5, RP11-119H12.4, HMGB1P14, RP11-101O6.2, APC2, RP11-811O14.1, NHLH1, EFL1P1, KLHL24, UBE2W, TMEM38B, LINGO3, ZNF292, TUFT1, RPP30, RP11-544O24.2, DVL2, RP11-345I18.4, NUDT17, BLZF1, SLC35G6, SLC10A5P1, KLRC2, AEN,
IGF2R, OR11M1P, CKS1BP3, CLDN19, MARK2P6, AP004289.1, SFR1P2, UBXN7, RP11-267N12.2, MTND1P5, DOHH, RP11-397P13.6, FOXN2, ESF1, WASHC4, ATF4P4, CREBRF, SPATA25, ALKBH1, ELL, CTD-2033A16.2, MRPS15P1, UVRAG, SEPHS1P4, GAS2L3,
KRT18P4, RP11-686D22.3, CCDC83, SLFN12, SLC7A5P1, MFSD1, FERP1, PRPS1P2, RP4-764D2.1, TPTE2, PPT1, MARK3P3, GPR156, VAPA, RIT1, GET3, SUPV3L1, TMEM95, DNA2, RP11-697E2.7, CTB-179I1.1, TEAD1, NUP58, ATG3, ATP8A2P2
